# death-inducing signaling complex assembly

Organism: Canis lupus familiaris
Source: Gene Ontology annotations
Aspect: biological process
Evidence codes: IEA electronic annotation

A process of protein complex assembly in which the arrangement and bonding together of the set of components that form the protein complex is mediated by a death domain (DD) interaction, as part of the extrinsic apoptotic signaling pathway.

Genes annotated directly (1):
- FADD (Fas associated via death domain): involved in, IEA

Identifier: GO:0071550
Synonyms: DD-mediated complex assembly; death domain-mediated complex assembly; death domain-mediated complex assembly involved in extrinsic apoptotic pathway; death-inducing signaling complex formation; death-inducing signalling complex assembly; DISC assembly
Parent terms: is a protein-containing complex assembly; part of extrinsic apoptotic signaling pathway
